endoplasmic reticulum-Golgi intermediate compartment
Mus musculus, Gene Ontology annotations

A complex system of membrane-bounded compartments located between endoplasmic reticulum (ER) and the Golgi complex, with a distinctive membrane protein composition; involved in ER-to-Golgi and Golgi-to-ER transport.

Identifier: GO:0005793
Synonyms: EGTC; endoplasmic reticulum-Golgi transport container; ER-Golgi intermediate compartment; ER-Golgi transport container; ERGIC; pre-Golgi intermediate compartment
Parent terms: is a intracellular membrane-bounded organelle; part of cytoplasm
Child terms with annotated genes: endoplasmic reticulum-Golgi intermediate compartment membrane (59); TRAPPI protein complex (1)
Aspect: cellular component
Evidence codes: EXP inferred from experiment; IBA biological aspect of ancestor; IDA direct assay; IEA electronic annotation; ISO sequence orthology; ISS sequence or structural similarity

Genes annotated directly (30):
- Atp2a1 (ATPase, Ca++ transporting, cardiac muscle, fast twitch 1): located in, ISS
- Chp1 (calcineurin-like EF hand protein 1): located in, ISS; IEA
- Copb1 (coatomer protein complex, subunit beta 1): located in, EXP PMID:7593324; IEA
- Ftcd (formiminotransferase cyclodeaminase): located in, ISO; IEA
- Gnpnat1 (glucosamine-phosphate N-acetyltransferase 1): located in, IDA PMID:10777580
- Golga3 (golgin A3): located in, IDA PMID:12036294
- Golgb1 (golgin B1): is active in, IBA | located in, ISO
- Hspa5 (heat shock protein family A (Hsp70) member 5): located in, IDA PMID:21187406; IEA; ISO
- Il1f10 (interleukin 1 family, member 10): located in, ISS; IEA
- Lman1 (lectin, mannose-binding, 1): is active in, IBA | located in, IDA PMID:14645249; IDA PMID:14728599; IDA PMID:15452145; IDA PMID:21187406; 4 more
- Lman1l (lectin, mannose-binding 1 like): is active in, IBA | located in, IEA
- Lrpap1 (low density lipoprotein receptor-related protein associated protein 1): is active in, IBA | located in, ISS; IEA; ISO
- Mgat4d (MGAT4 family, member D): is active in, IBA | located in, IDA PMID:20805325
- Myo18a (myosin XVIIIA): located in, EXP PMID:12761286; IEA
- Nucb1 (nucleobindin 1): is active in, IBA | located in, ISO
- Nucb2 (nucleobindin 2): is active in, IBA | located in, ISO
- Rab1b (RAB1B, member RAS oncogene family): located in, IDA PMID:21187406
- Rer1 (retention in endoplasmic reticulum sorting receptor 1): located in, IDA PMID:21187406
- Rgmb (repulsive guidance molecule family member B): located in, IDA PMID:14749425
- Slc35h1 (solute carrier family 35 member H1): is active in, IBA | located in, IEA; ISO PMID:20837470
- Smo (smoothened, frizzled class receptor): located in, IDA PMID:35353806
- Stx17 (syntaxin 17): located in, ISS; ISO; IEA
- Tmed10 (transmembrane p24 trafficking protein 10): is active in, IBA | located in, ISS; ISO; IEA
- Tmed2 (transmembrane p24 trafficking protein 2): is active in, IBA | located in, IDA (part of allantois) PMID:30236446; ISS; IEA; ISO
- Tmed3 (transmembrane p24 trafficking protein 3): is active in, IBA | located in, ISS; IEA; ISO
- Tmed5 (transmembrane p24 trafficking protein 5): is active in, IBA | located in, ISS; IEA; ISO
- Tmem203 (transmembrane protein 203): located in, EXP PMID:31346090; IEA
- Trappc12 (trafficking protein particle complex 12): colocalizes with, IEA; ISO | located in, IEA
- Yif1b (Yip1 interacting factor homolog B (S. cerevisiae)): is active in, IBA | located in, IDA PMID:26077767; ISO; IEA
- Yipf7 (Yip1 domain family, member 7): located in, IDA (part of muscle cell) PMID:25208654

Genes annotated directly: located in, ISS; IEA; ISO (17):
- Cln8 (CLN8 transmembrane ER and ERGIC protein)
- Cnih4 (cornichon family AMPA receptor auxiliary protein 4)
- Ecpas (Ecm29 proteasome adaptor and scaffold)
- Ergic2 (ERGIC and golgi 2)
- Ergic3 (ERGIC and golgi 3)
- Gbf1 (golgi-specific brefeldin A-resistance factor 1)
- Inpp5b (inositol polyphosphate-5-phosphatase B)
- Mtmr6 (myotubularin related protein 6)
- Mydgf (myeloid derived growth factor)
- Prom1 (prominin 1)
- Ptpn2 (protein tyrosine phosphatase, non-receptor type 2)
- Rab6b (RAB6B, member RAS oncogene family)
- Scyl1 (SCY1-like 1 (S. cerevisiae))
- Trappc2 (trafficking protein particle complex 2)
- Uggt1 (UDP-glucose glycoprotein glucosyltransferase 1)
- Vma22 (vacuolar ATPase assembly factor VMA22)
- Whamm (WAS protein homolog associated with actin, golgi membranes and microtubules)

Genes annotated directly: located in, IEA; ISO (12):
- Anpep (alanyl aminopeptidase, membrane)
- Ca4 (carbonic anhydrase 4)
- Ergic1 (endoplasmic reticulum-golgi intermediate compartment 1)
- Fn1 (fibronectin 1)
- Ist1 (IST1 factor associated with ESCRT-III)
- Kdelr1 (KDEL (Lys-Asp-Glu-Leu) endoplasmic reticulum protein retention receptor 1)
- Man1a (mannosidase 1, alpha)
- P4hb (prolyl 4-hydroxylase, beta polypeptide)
- Sec22b (SEC22 homolog B, vesicle trafficking protein)
- Serpinh1 (serine (or cysteine) peptidase inhibitor, clade H, member 1)
- Stk17b (serine/threonine kinase 17b (apoptosis-inducing))
- Trip11 (thyroid hormone receptor interactor 11)

Genes annotated directly: is active in, IBA | located in, IEA; ISO (7):
Erp44, Lman2, Surf4, Tmed1, Tmed7, Tmed9, Yif1a

Genes annotated directly: is active in, IBA (8):
- Mgat4a (mannoside acetylglucosaminyltransferase 4, isoenzyme A)
- Tmed4 (transmembrane p24 trafficking protein 4)
- Copg2 (coatomer protein complex, subunit gamma 2)
- Mgat4b (mannoside acetylglucosaminyltransferase 4, isoenzyme B)
- Lman2l (lectin, mannose-binding 2-like)
- Copg1 (coatomer protein complex, subunit gamma 1)
- Tmed11 (transmembrane p24 trafficking protein 11)
- Tmed6 (transmembrane p24 trafficking protein 6)

Genes annotated directly: located in, ISO (11):
Nat8f1, Nat8f5, Pdia6, Dicer1, Nat8f4, Pals1, Nat8f2, Nat8f7, Nat8f3, Nat8, Rab37

Genes annotated directly: located in, IEA (5):
- Azin2 (antizyme inhibitor 2)
- Mcfd2 (multiple coagulation factor deficiency 2)
- Hmgb1 (high mobility group box 1)
- Ddhd2 (DDHD domain containing 2)
- Mppe1 (metallophosphoesterase 1)

Further genes annotated to more specific terms (27):
Aspscr1 Atp6ap1 Atp6ap1l Bcap31 Copz2 Dcstamp Golga2 Gorasp1 Lamp5 Osbpl10 Osbpl9 Piezo1 Plpp3 Prrg4 Rab2a Rab43 Robo1 Sppl3 Sting1 Stx5a Tm6sf2 Trappc5 Vma12 Vma21 Vmp1
Vps13b Zdhhc20
